muscular septum morphogenesis
Rattus norvegicus, Gene Ontology annotations

The process in which the muscular septum is generated and organized. The muscular septum is the lower part of the ventricular septum.

Identifier: GO:0003150
Parent terms: is a muscle tissue morphogenesis; part of ventricular septum morphogenesis
Aspect: biological process
Evidence codes: IEA electronic annotation; ISO sequence orthology

Genes annotated directly (5):
- Fzd1 (frizzled class receptor 1): acts upstream of or within, ISO
- Fzd2 (frizzled class receptor 2): acts upstream of or within, ISO
- Hey2 (hes-related family bHLH transcription factor with YRPW motif 2): involved in, IEA; ISO
- Tgfbr3 (transforming growth factor beta receptor 3): involved in, ISO
- Vangl2 (VANGL planar cell polarity protein 2): acts upstream of or within, ISO

Shown not to apply (1):
- Bmp4 (bone morphogenetic protein 4): involved in, ISO
